Cell type: Endothelial cell, Spleen
Species: Mus musculus
Database: CellMarker 2.0
Cell Ontology: CL:0000115
Papers: Immunological and Pathological Landscape of Dengue Serotypes 1-4 Infections in Immune-Competent Mice. Frontiers in immunology 2021 (PMID 34168651)
Tissue: Spleen
Condition: normal

Marker genes (1):
- Pecam1 (platelet/endothelial cell adhesion molecule 1): experiment (PMID 34168651)
